glycolipid binding
Gallus gallus, Gene Ontology annotations

Binding to a glycolipid, any compound containing one or more monosaccharide residues bound by a glycosidic linkage to a hydrophobic group such as an acylglycerol, a sphingoid, a ceramide (N-acylsphingoid) or a prenyl phosphate.

Identifier: GO:0051861
Parent terms: is a lipid binding; is a carbohydrate derivative binding
Child terms with annotated genes: GPI anchor binding (3); glycosphingolipid binding (4); sulfatide binding (3)
Aspect: molecular function
Evidence codes: IEA electronic annotation

Genes annotated directly (2):
- GLTP (glycolipid transfer protein): enables, IEA
- HSPA2 (heat shock protein family A (Hsp70) member 2): enables, IEA

Further genes annotated to more specific terms (10):
- EPDR1 (ependymin related 1)
- TPP1 (tripeptidyl peptidase 1)
- RTN4R (reticulon 4 receptor)
- PIGT (phosphatidylinositol glycan anchor biosynthesis class T)
- CLN6 (ceroid-lipofuscinosis, neuronal 6, late infantile, variant)
- PPT1 (palmitoyl-protein thioesterase 1)
- PIGU (phosphatidylinositol glycan anchor biosynthesis class U)
- THY1 (Thy-1 cell surface antigen)
- LAMB1 (laminin subunit beta 1)
- LAMA1 (laminin subunit alpha 1)
